# external encapsulating structure

Organism: Arabidopsis thaliana
Source: Gene Ontology annotations
Aspect: cellular component
Further genes annotated only to more specific terms: 683
Evidence codes: IEA electronic annotation

A structure that lies outside the plasma membrane and surrounds the entire cell or cells. This does not include the periplasmic space.

Genes annotated directly: located in, IEA (5):
- AT4G10510 (Subtilase family protein)
- SBT3.5 (Subtilase family protein)
- AT4G10550 (Subtilase family protein)
- AT4G10540 (Subtilase family protein)
- SBT3.3 (Subtilase family protein)

Identifier: GO:0030312
Parent terms: is a cellular anatomical structure; part of extracellular region
Child terms with annotated genes: cell wall (655); extracellular matrix (28); pollen wall (6)
